Organism: Homo sapiens
Source: Harmonizome dataset Pathway Commons Protein-Protein Interactions
Set type: interacting protein
Association: protein-protein associations from low-throughput or high-throughput protein-protein interaction data
Measurement: association by data aggregation

Genes (358):
TUFM, MYH14, RAB14, MATR3, VAMP2, RPS5, PLEC, PCP4L1, SGPL1, KRT8, GSTM3, SSBP1, CALCOCO2, DSP, PDLIM7, DLST, XRCC6, CALB1, SPECC1L, MYO3B, CBLB, RPL35A, AP2A1, TUBB4B, H4C6,
EEF1G, KRT17, RPS3, RAB35, RUVBL2, MYO1C, CAB39, NUCLEOLIN, UBE2K, SKP1, TAOK2, HSPD1, MPRIP, PTBP1, VAV3, RPL30, RPL10, HADHA, MDH1, MYO1A, SRSF10, EMD, PABPC1, ITGA11, HTRA1,
RAB3C, RPS20, HSPA8, CNTNAP2, UBC, PGAM1, SHMT2, RPL23, RPL27, ANXA2, PSMB7, LTN1, MYH10, ACTC1, CORO1B, CKB, WDR1, SERPINH1, DNAJA2, PSMB2, DBN1, MYL6, PSMB1, LMO7, MYO6,
PPP3CA, PRKDC, RPS3A, ARPC2, RPLP2, ACTG1, CALM1, FH, TUBA4A, FLNC, TUBA4B, DDAH1, EXOC4, RPL26, RPS25, RUVBL1, SLC5A3, LDHAL6A, SVOPL, RPL23A, DPYSL2, RPS13, EPPK1, HSPA1L, LMNA,
PPP1CB, IMPDH2, TUBB2A, GNAI1, SLC25A3, RPL4, TPM2, ACTN1, EXOC1, ANXA6, ALDOA, STXBP1, YWHAB, TUBA1A, LRRFIP2, SRP9, KRT7, PAFAH1B1, IQCB1, RPL24, PPIA, GSN, RPS11, DHX9, PHGDH,
FLNB, PKM, GSTP1, RCN2, NAP1L1, ARPC1A, GRB2, SMARCA5, TUBB3, GUK1, HSPA6, PPP1R9B, PCP4, DDX39B, ILF3, PGK1, ACTN4, RPS9, CEP290, AP2B1, DLD, ASPH, MYO1B, CORO1C, CAMK2D,
ANGPT2, LUZP1, NPM1, CCM2L, PCMT1, ARPC3, FAR1, ERC2, HNRNPF, AP2M1, GMFB, ACTR2, QDPR, MSR1, CDIPT, GEMIN4, DUT, CD59, RPL18, RPS18, NUDT3, SPECC1, PSMB5, S100A6, HNRNPA2B1,
AP2S1, PSMA3, ANKAR, CPLX1, OXCT1, SNRPD2, GDI2, MAG, PSMA5, PSMA7, ACTB, FLNA, TUBA1C, VAV2, PEA15, CKM, SPTBN1, PFDN2, RPS16, RPL21, TUBB, PEBP1, ATAD3A, ABLIM1, DNAJA1,
IQGAP3, RPS28, UBB, RPS26, DAPK3, RPL12, SOS1, HBA2, RRBP1, SMN2, ITPR3, GPC4, ARPC4, RPL7, GRB10, MYO18A, CBR1, RPL36, SPTAN1, EIF4A3, HSPB1, DCD, GSTM2, CALU, YBX1,
CKMT1A, CAPZB, ABLIM3, RPL31, PSMA2, TPM1, DST, RNH1, H2BC9, TUBA1B, FBXO2, THRAP3, HSP90AB1, PPP6R3, HSPA5, RBBP7, SYN2, ARPC5, BPNT1, ACTG2, DRC4, RAI14, GAPDH, ATP1A1, SH3BGRL2,
RACGAP1, RPS15A, MAP3K5, EIF5A, UGDH, HRNR, TUBB6, H3C2, GDI1, NEFM, FLG2, HNRNPU, MYH9, SAFB2, MAPRE1, SEC16A, HNRNPH1, ALB, SYNPO, HSPA9, HNRNPA1, LIMA1, SMU1, PSMA1, PRMT5,
RCC2, XPOT, DTD1, FLII, IPO7, SCIN, MYL12A, EIF4A1, DNM1, NUP188, CFL1, PSMA4, LPCAT2, FSCN1, DDX6, SLC25A4, BCLAF1, PDCD6, SVIL, RPL27A, LUC7L2, HSP90AA1, TUBB8, CRISPLD2, SRP14,
PSMB6, PSMB3, NEXN, IGHG1, GRWD1, PPP1R12A, ACTR3, TPI1, HIRIP3, HNRNPK, TMOD3, HADHB, FYCO1, CFL2, SQOR, TRIM21, THBS1, PSMA6, UBE3B, SHC1, RPL18A, EEF1A1, LOX, UBE2V1, ENO3,
RPS8, TWF2, DDX5, PTPN11, MRPL16, CTTN, EGFR, GEMIN2, ECH1, MAP1B, SPATA24, IQGAP1, EEF2, RAB1A, DYNLL1, NONO, H2AC19, ATP5F1A, PRDX1, RPL3, ATP6V1G2, RPS14, KRT18, UCHL1, RPS23,
PGD, PPP3R1, BOLA2, DSG1, UACA, PLS3, PAWR, HNRNPH2

Gene list: GSTM1
glutathione S-transferase mu 1. Cytosolic and membrane-bound forms of glutathione S-transferase are encoded by two distinct supergene families. At present, eight distinct classes of the soluble cytoplasmic mammalian glutathione S-transferases have been identified: alpha, kappa, mu, omega, pi, sigma, theta and zeta. This gene encodes a glutathione S-transferase that belongs to the mu class. The mu class of enzymes functions in the detoxification of electrophilic compounds, including carcinogens, therapeutic drugs, environmental toxins and products of oxidative stress, by conjugation with glutathione. The genes encoding the mu class of enzymes are organized in a gene cluster on chromosome 1p13.3 and are known to be highly polymorphic. These genetic variations can change an individual's susceptibility to carcinogens and toxins as well as affect the toxicity and efficacy of certain drugs. Null mutations of this class mu gene have been linked with an increase in a number of cancers, likely due to an increased susceptibility to environmental toxins and carcinogens. Multiple protein isoforms are encoded by transcript variants of this gene. [provided by RefSeq, Jul 2008] (NCBI Entrez Gene Database, 2944)
Link: http://www.ncbi.nlm.nih.gov/gene/2944
